ZNF813 (zinc finger protein 813)
Homo sapiens, ChEA3 tissue library, lung

Content: genes co-expressed with the factor in samples of this tissue

Co-expressed genes (300):
RP1-274L7.4, ZNF726, ZNF826P, AC008072.1, CTD-2554C21.2, SLC27A5, KIF6, ZNF506, RP11-169L17.3, RP11-226E21.4, MPPED2, IQCF3, ABHD12B, TSSC2, GVQW1, AC073333.1, ZNF788P, HLA-L, MYT1L, RP11-455G16.1, NANOG, GALR1, RP5-1063M23.3, ZNF519, GYG2P1,
LINC00680, ANKRD30BP2, STRC, AC004813.1, ZKSCAN3, RP11-307A17.2, PACRGL, RP11-308D16.2, PDE6A, KCNB1, ZNF681, XKR9, TBC1D32, RGSL1, PCDHA4, ZNF793, CRYBB2P1, GTF2IP13, ZNF562, ZNF480, ZNF773, ZNF385C, RP11-381O7.3, CDH8, ZNF670-ZNF695,
ASPA, RGMA, NXNL2, L2HGDH, RP11-10O17.1, DYNAP, ACSM2A, ACSM2B, ZNF717, ZNF426, ZNF493, TCF23, RP11-153M7.3, EYS, GADL1, ADH4, RDH16, ZNF529, MGAT4C, CCDC169, TCAF2, HTN1, ZDHHC15, ALDH1L1, ZNF549,
GLIPR1L2, ALG11, MYLK3, ZNF383, C4BPB, ANKRD20A3P, ARHGAP42P4, GSG1, KIR3DX1, LRRTM4, ZNF765, EPPIN, ANKLE1, KRT17P4, NDUFA9, CCDC122, PGM5P2, RP11-74M13.4, MYO15A, ACOT11, ZNF429, SLC22A20P, LRRC57, IGFL4, UNC13C,
SLC22A25, CFAP92, TECRL, TTC7B, CACNB4, ZNF571, RP5-1000K24.2, GNRHR2, RP11-9J18.1, USP33, TPTE2P2, CECR7, ZNF844, ELOC, CA5A, CYP2E1, A1BG, C2orf81, UTS2B, EFCAB3, LRTM3, RPS6KA5, DPY19L2P2, SCART1, C15orf40,
ZNF677, THAP6, CHRNA7, RP11-192H23.4, ZNF891, MTRFR, HERC2P8, RP11-526A4.1, KIAA2012, LINC02898, CCDC148, UGT8, ZNF555, FAM47E, TMEM182, HERC2P5, CEACAM22P, LDHAL6CP, CHP2, RP1-76C18.1, SMG1P7, SERPINA10, CPN2, KLHL33, CYP3A5,
OR4A14P, ORC4, UNC80, DUX4L26, STK3, AC009060.1, ZNF766, AL023806.1, AP002962.1, SLCO1A2, PUS7L, ZC3H11D, CYB5R5, SHC4, MCF2L2, CFL1P1, POLR1HASP, RP11-111M22.2, PATE4, RP11-402K9.1, ZNF785, TPTEP1, SACK1F, REDIC1, SULT1C5P,
RP11-646I6.3, ZNF471, RP11-231P20.2, FAM153B, RP11-536C10.3, ZSCAN30, NOS1, C12orf60, HTRA4, ZNF527, NIBAN3, RPL3L, MAB21L3, MED9, ANKRD20A8P, SRD5A1, C4orf36, TBC1D29P, SLC38A9, RP11-484L7.2, REXO1L1P, RAD51D, TMEM212, TPH2, HINFP,
ASB3, RP11-47I22.4, ABRAXAS1, RP1L1, RP11-726G1.1, LRRC7, FER1L5, ATP6V0A2, ACSF3, GRIN2B, ZNF568, SYCP1, DCDC1, CT476828.21, CT476828.5, FRG2C, COL28A1, METTL21A, FAM228B, XKR4, TEX9, NAPG, OR7E94P, DRAXIN, LCLAT1,
DUX4L19, ATP10B, SKINT1L, FAM221A, SPC25, INO80C, SLC35E3, CT476828.20, FOXD4L5, SULT1B1, CFAP69, NME7, CCDC30, CCDC125, NPB, POTEC, CYP46A1, HHLA1, ZNF667, DELEC1, ZNF273, TRIM73, ZNF714, FGF13, CAPS2,
PARP15, CYSLTR1, ERVW-1, SPINK9, ADAMTSL3, CCDC90B, CRPPA, MYOM3, CYB5R4, DNTTIP2, PGBD2, CES3, OPHN1, MTO1, GTF2IP7, FERRY3, WTIP, HTN3, PPP5D1P, ZNF124, TMEM192, SLC7A14, ABCA9, APOL4, HELB,
PKD1L2, SPTLC3, ZNF28, MROH7, ZBTB8B, ZNF585A, CCDC150, RASEF, STK33, METTL6, HERC2P4, DLGAP2, IYD, SLC44A3-AS1, KIAA1328, TPM3P9, FAM135B, VWA5B1, AC008565.1, DCHS2, AC008132.13, ANKRD20A19P, NEGR1, TCP10L3, FBXO15
